PMC4791758-13046 2016 317 MOESM3 ESM.xlsx-Down-Symbol
Homo sapiens, Enrichr library Rummagene signatures

Study: PMC4791758
Set type: gene sets mined from supplementary tables of open-access papers
Resource: https://rummagene.com/

Labelled down (159):
CHRM3, RBPJL, TRHDE, SLC41A1, TMEM52, ACAT1, GCAT, TEX11, KCNK3, MT1X, SEMA6D, SERPINI1, AQP8, LMO3, RAB26, KLK1, ANPEP, LIFR, P4HB, CUZD1, SLC1A2, P2RX1, DDC, HPN, ALB,
ERP27, SYBU, GNMT, GSTA1, BTG2, ACADL, GSTA2, CYB5A, MT2A, NR5A2, REEP1, SLC30A2, CTH, BNIP3, ELAPOR1, SLC39A5, SPAG4, LGALS2, TCEA3, PAIP2B, BTD, GPT2, GAMT, AOX1, KCNJ16,
MPP7, LPAR3, SLC16A10, EPOR, SYCN, TMED6, PEBP4, DNASE1, PRSS3P2, GLS2, GPHA2, DPP10, IMPA2, SFTPC, PBLD, PPID, CTRL, PLCE1, ABAT, PNLIPRP1, GMNN, EPHX1, F8, MCOLN3, PRDX4,
RNASE1, PNLIPRP2, PRSS2, GATM, CTNND2, SLC39A8, KLB, RGN, IL22RA1, EPB41L4B, TPST2, SLC43A1, DMD, SLC4A4, PLCB1, GSTA3, AZGP1, GSTA5, CBFA2T3, PRSS1, NIBAN1, CA4, TRIM50, CELA2B, NRTN,
BACE1, EPHX2, PDZK1P1, A1CF, SLC25A45, ABCC6, PDZK1, SIDT2, IGFBP2, IAPP, CELA2A, COCH, GAS2, TMEM97, C5, ZG16, ALKAL2, RAB3D, TENT5C, SERPINI2, EGF, SEC11C, RNF186, CBS, SLC17A4,
ALDH6A1, STC2, PTGER4, SLC25A15, NUCB2, PLAAT5, CCDC110, ERO1B, PSAT1, CRAT, GP2, CCDC69, ECHDC3, PRSS3, MYRIP, DPEP1, ENPP1, SLC25A34, SEL1L, VEPH1, MTUS2, PIWIL2, F11, HOMER2, KIRREL2,
PDIA2, SMPDL3B, PDCD4, PDK4, SLC39A14, PRLR, SLC38A5, FKBP11, FGL1
